Organism: Homo sapiens
Source: miEAA, miRTarBase mature

microRNAs (43):
hsa-miR-548as-3p, hsa-miR-570-3p, hsa-miR-26a-5p, hsa-miR-30c-2-3p, hsa-miR-26b-5p, hsa-miR-24-3p, hsa-miR-8057, hsa-miR-4465, hsa-miR-3122, hsa-miR-6779-5p, hsa-miR-1297, hsa-miR-20a-3p, hsa-miR-6780a-5p, hsa-miR-3689b-3p, hsa-miR-302c-5p, hsa-miR-211-5p, hsa-miR-1273h-5p, hsa-miR-552-5p, hsa-miR-3689a-3p, hsa-miR-6870-3p, hsa-miR-1304-3p, hsa-miR-6832-3p, hsa-miR-4284, hsa-miR-5697, hsa-miR-6513-5p,
hsa-miR-3675-3p, hsa-miR-450a-1-3p, hsa-miR-6890-3p, hsa-miR-6866-3p, hsa-miR-4485-5p, hsa-miR-887-5p, hsa-miR-204-5p, hsa-miR-6778-3p, hsa-miR-4772-3p, hsa-miR-1281, hsa-miR-30c-1-3p, hsa-miR-6788-5p, hsa-miR-30b-3p, hsa-miR-4684-5p, hsa-miR-3689c, hsa-miR-3913-5p, hsa-miR-188-5p, hsa-miR-6729-3p

microRNA set: RBM48
